Organism: Homo sapiens
Source: LncTarD

Negatively regulated targets (2):
- SNHG1 (small nucleolar RNA host gene 1): Non-small cell lung cancer, sponge, WNT/beta-catenin signaling pathway(+);cancer progression(+); PMID 34670194
- MALAT1 (metastasis associated lung adenocarcinoma transcript 1): Non-small cell lung cancer, sponge, cell growth(+);cell metastasis(+);PI3K/AKT signaling pathway(+); Esophagus squamous cell carcinoma, sponge, cell proliferation(-);cell migration(-);cell invasion(-); PMID 28738500, 25538231

Regulator (lncRNA or gene): miR-101-3p
